Organism: Homo sapiens
Source: Harmonizome dataset TISSUES Curated Tissue Protein Expression Evidence Scores
Set type: tissue
Association: protein-tissue associations by integrating evidence from manual literature curation
Measurement: association by literature curation

Genes (46):
AARS1 ACTR1A ALPL ANXA2 APOBEC1 ATP5F1C BBS9 CALM1 CALM2 CALM3 CCL7 CCL8 CCT7 CDH11 CXCL6 DNAJC2 GOSR2 HDLBP HOXB5 IGFBP4 IGFBP5 IGFBP6 LIN7C MCM3 MKLN1
NR1H2 NR3C1 NTRK1 PDCD6IP PRPS2 PTK2 RAPH1 RB1CC1 RBMX RBMXL1 RPP30 SERPINB3 SERPINB4 SP7 STC2 TGM3 TPM3 TPR TSPAN31 TXN2 VIM

Gene set: osteosarcoma cell
A cell of a sarcoma derived from bone or containing bone tissue. (BRENDA Tissue and Enzyme Source Ontology, BTO_0000970)
